# semicircular canal

Organism: Danio rerio
Source: ZFIN single-gene phenotypes, by affected structure or process
Aspect: zebrafish anatomy

Fluid-filled semicircular tubes, arranged orthogonally to each other in the inner ear. Each canal is associated with a crista that detects angular accelerations. (See Anatomical Atlas entry for semicircular canals by T. Whitfield.)

Genes whose perturbation gives this phenotype (55):
- atp1a1a.1 (ATPase Na+/K+ transporting subunit alpha 1a, tandem duplicate 1): (aplastic) atp1a1a.1<m115/m115> (AB) ZDB-PUB-970210-23; (aplastic) atp1a1a.1<m523/m523> (AB) ZDB-PUB-970210-23; (aplastic) atp1a1a.1<m273/m273> (AB) ZDB-PUB-970210-23
- chd7 (chromodomain helicase DNA binding protein 7): (malformed) AB + MO1-chd7 ZDB-PUB-120301-9
- mib1 (MIB E3 ubiquitin protein ligase 1): (morphology) mib1<m132/m132> (AB) ZDB-PUB-970210-23; (spatial pattern) mib1<m178/m178> (AB) ZDB-PUB-970210-23; (morphology) mib1<m178/m178> (AB) ZDB-PUB-970210-23
- vdrb (vitamin D receptor b): (malformed) AB + MO2-vdrb ZDB-PUB-160818-14
- hnf1ba (HNF1 homeobox Ba): (shape) hnf1ba<hi2169Tg/hi2169Tg> ZDB-PUB-061227-15
- cog4 (component of oligomeric golgi complex 4): (aplastic/hypoplastic) cog4<b1312/b1312> ZDB-PUB-181006-2; (Collagen present) cog4<b1312/b1312> ZDB-PUB-181006-2; (shape) cog4<b1311/b1311> ZDB-PUB-190515-5; 1 more
- cldn7b (claudin 7b): (aplastic) cldn7b<ihb255Gt/ihb255Gt> (AB) ZDB-PUB-170824-4
- ugdh (UDP-glucose 6-dehydrogenase): (aplastic) ugdh<m151/m151> (AB) ZDB-PUB-970210-31; (aplastic) ugdh<m310/m310> (AB) ZDB-PUB-970210-31
- dcdc2b (doublecortin domain containing 2B): (hair cell decreased amount) s356tTg + MO3-dcdc2b ZDB-PUB-150121-4
- kif15 (kinesin family member 15): (morphology) AB + MO2-kif15 ZDB-PUB-220405-11
- supt6h (SPT6 homolog, histone chaperone and transcription elongation factor): (aplastic) supt6h<m313/m313> (AB) ZDB-PUB-970210-23
- phf8 (PHD finger protein 8): (irregularly shaped) WT + MO1-phf8 ZDB-PUB-201218-4; (irregular spatial pattern) WT + MO1-phf8 ZDB-PUB-201218-4
- sec23a (Sec23 homolog A, coat complex II component): (aplastic) sec23a<m299/m299> (AB) ZDB-PUB-970210-31
- hyd: (aplastic) hyd<m205/m205> (AB) ZDB-PUB-970210-31
- mir18a (microRNA 18a): (aplastic) WT + MO3-mir18a ZDB-PUB-090511-8
- tmie (transmembrane inner ear): (morphology) WT + MO1-tmie + MO2-tmie ZDB-PUB-080324-3
- atp2b1a (ATPase plasma membrane Ca2+ transporting 1a): (immature) WT + MO1-atp2b1a ZDB-PUB-090217-47
- grhl1 (grainyhead like transcription factor 1): (malformed) AB + MO1-grhl1 ZDB-PUB-150422-3
- grhl2b (grainyhead like transcription factor 2b): (morphology) grhl2b<tsu086Gt/tsu086Gt> (AB) ZDB-PUB-110603-18
- msrb3 (methionine sulfoxide reductase B3): (malformed) AB + MO1-msrb3 ZDB-PUB-151028-7; (malformed) AB + MO2-msrb3 ZDB-PUB-151028-7
- erc1b (ELKS/RAB6-interacting/CAST family member 1b): (aplastic) kim<m533/m533> (AB) ZDB-PUB-970210-31
- stn: (aplastic) stn<m617/m617> (AB) ZDB-PUB-970210-31
- eya4 (EYA transcriptional coactivator and phosphatase 4): (malformed) AB + MO1-eya4 ZDB-PUB-080922-14
- lepa (leptin a): (hypoplastic) WT + MO2-lepa ZDB-PUB-120802-10
- cdh2 (cadherin 2, type 1, N-cadherin (neuronal)): (aplastic) WT + MO1-cdh2 + MO2-cdh2 ZDB-PUB-061227-33; (morphology) cdh2<m117/m117> (AB) ZDB-PUB-061227-33
- adgrg6 (adhesion G protein-coupled receptor G6): (disorganized) adgrg6<tb233c/+>; adgrg6<tk256a/+> ZDB-PUB-131024-14; (disorganized) adgrg6<tk256a/tk256a> ZDB-PUB-131024-14; (malformed) adgrg6<fr24/fr24> ZDB-PUB-131024-14; 2 more
- arf1 (ARF GTPase 1): (malformed) WT + MO2-arf1 ZDB-PUB-090330-11
- psmc3 (proteasome 26S subunit, ATPase 3): (unfused from semicircular canal) WT + CRISPR1-psmc3 ZDB-PUB-200606-26; (unfused from semicircular canal) WT + MO1-psmc3 ZDB-PUB-200606-26; (unfused from semicircular canal) WT + CRISPR2-psmc3 ZDB-PUB-200606-26
- wls (Wnt ligand secretion mediator): (morphology) WT + MO1-wls ZDB-PUB-100726-22; (morphology) WT + MO2-wls ZDB-PUB-100726-22
- ctsd (cathepsin D): (decreased size) WT + MO1-ctsd ZDB-PUB-110713-69
- tbx1 (T-box transcription factor 1): (aplastic) tbx1<tm208/tm208> ZDB-PUB-970210-20; (aplastic) tbx1<tu285/tu285> ZDB-PUB-001017-2; (hypoplastic) AB + MO2-tbx1 ZDB-PUB-100614-24; 2 more
- slc12a2 (solute carrier family 12 member 2): (morphology) slc12a2<to27d/to27d> ZDB-PUB-090731-6
- eya1 (EYA transcriptional coactivator and phosphatase 1): (disorganized) eya1<tc257e/tc257e> ZDB-PUB-970210-20; (disorganized) eya1<to15b/to15b> ZDB-PUB-970210-20; (disorganized) eya1<tm90b/tm90b> ZDB-PUB-970210-20; 2 more
- esrrgb (estrogen related receptor gamma b): (absent) WT + MO2-esrrgb ZDB-PUB-140513-127; (absent) WT + MO1-esrrgb ZDB-PUB-140513-127
- pi4kb (phosphatidylinositol 4-kinase, catalytic, beta): (morphology) pi4kb<zf3540/zf3540>; s356tTg ZDB-PUB-201229-18; (malformed) WT + MO1-pi4kb ZDB-PUB-090330-11; (morphology) pi4kb<zf3541/zf3541>; s356tTg ZDB-PUB-201229-18
- atp1b2b (ATPase Na+/K+ transporting subunit beta 2b): (malformed) AB + MO3-atp1b2b ZDB-PUB-080922-14
- mir15a-1 (microRNA 15a-1): (aplastic) WT + MO2-mir15a-1 ZDB-PUB-090511-8; (aplastic) WT + MO3-mir15a-1 ZDB-PUB-090511-8
- sox10 (SRY-box transcription factor 10): (physical object quality) as11Tg + MO1-sox10 ZDB-PUB-140513-79; (morphology) sox10<m618/m618> (AB) ZDB-PUB-970210-23; (morphology) sox10<m241/m241> (AB) ZDB-PUB-970210-23; 4 more
- irx1a (iroquois homeobox 1a): (aplastic) WT + MO1-irx1a ZDB-PUB-041022-7
- lepr (leptin receptor): (hypoplastic) WT + MO1-lepr ZDB-PUB-120802-10
- dkc1 (dyskerin pseudouridine synthase 1): (deformed) dkc1<elu1/elu1> (TU) ZDB-PUB-200620-13
- ric1 (RIC1 homolog, RAB6A GEF complex partner 1): (aplastic) ric1<m715/m715> (AB) ZDB-PUB-970210-31; (aplastic) ric1<m211/m211> (AB) ZDB-PUB-970210-31; (aplastic) ric1<m641/m641> (AB) ZDB-PUB-970210-31; 1 more
- s1pr2 (sphingosine-1-phosphate receptor 2): (morphology) WT + MO1-s1pr2 ZDB-PUB-131122-15; (broken into two pieces) WT + MO1-s1pr2 ZDB-PUB-131122-15
- ildr1b (immunoglobulin like domain containing receptor 1b): (malformed) AB + MO1-ildr1b ZDB-PUB-140706-15
- dhx38 (DEAH-box helicase 38): (absent) dhx38<hzu20/hzu20> ZDB-PUB-250126-14
- nbl1 (NBL1, DAN family BMP antagonist): (malformed) WT + MO2-nbl1 ZDB-PUB-090330-11
- rerea (arginine-glutamic acid dipeptide (RE) repeats a): (quality) rerea<ru622/ru622> ZDB-PUB-060503-2
- ant: (morphology) ant<m426/m426> (AB) ZDB-PUB-970210-23
- slc26a2 (solute carrier family 26 member 2): (malformed) AB + MO1-slc26a2 ZDB-PUB-150917-4
- sec24d (SEC24 homolog D, COPII coat complex component): (aplastic) sec24d<m137/m137> (AB) ZDB-PUB-970210-31; (aplastic) sec24d<m421/m421> (AB) ZDB-PUB-970210-31; (aplastic) sec24d<m606/m606> (AB) ZDB-PUB-970210-31; 2 more
- fgf8a (fibroblast growth factor 8a): (truncated) fgf8a<ti282a/ti282a> ZDB-PUB-970210-15
- creb3l2 (cAMP responsive element binding protein 3 like 2): (aplastic) creb3l2<m662/m662> (AB) ZDB-PUB-970210-31
- zhi: (aplastic) zhi<m315/m315> (AB) ZDB-PUB-970210-31
- sumf1 (sulfatase modifying factor 1): (absent) sumf1<la015919Tg/la015919Tg> (TL) ZDB-PUB-220622-49
- lit: (aplastic) lit<m181/m181> (AB) ZDB-PUB-970210-23; (aplastic) lit<m433/m433> (AB) ZDB-PUB-970210-23; (aplastic) lit<m433/m433> (AB) ZDB-PUB-970210-31

Further genes annotated to more specific terms (50):
abcc4, ap1b1, camk2g1, cldn3c, clrn1, crb2a, crb2b, crb3a, dla, dzip1, emx2, ext2, foxi1, get1, glulb, gly, greb1l, hdac6, hhip, ift74, igf1ra, igf1rb, jag1b, kei, kif3a,
kif3b, lhfpl5a, lmx1bb, loxhd1b, mko, ncoa3, ndrg2, pax8, pdzd7a, pno, ppargc1a, ptch1, ptena, ptger4a, ptgs1, ptgs2a, rbm24a, smo, smpx, sparc, sufu, tomt, ttll3, wars1, wdr31

Identifier: ZFA:0000431
Synonyms: scc; semicircular canals; semicircular duct
Parent terms: is a anatomical entity; is a anatomical conduit; part of pars superior ear
Child terms with annotated genes: lateral semicircular canal (48); posterior semicircular canal (34); anterior semicircular canal (36); pillar of the semicircular canal (14)
